microRNA set: Hedgehog 'on' state
Species: Homo sapiens
Database: miEAA, miRPathDB Reactome mature

microRNAs (9):
hsa-miR-130b-3p, hsa-miR-378a-3p, hsa-miR-331-3p, hsa-miR-653-5p, hsa-miR-3666, hsa-miR-324-5p, hsa-miR-186-5p, hsa-miR-4295, hsa-miR-301b-3p
